# GOCC_ALVEOLAR_LAMELLAR_BODY

Organism: Homo sapiens
Source: MSigDB 2026.2.Hs, GO cellular component

alveolar lamellar body

Members (8):
ABCA3, ANXA7, CTSH, LAMP3, NAPSA, SFTPB, SFTPC, TMEM63B

Exact source: GO:0097208
